# positive regulation of androgen secretion

Organism: Homo sapiens
Source: Gene Ontology annotations
Aspect: biological process
Evidence codes: IDA direct assay

Any process that activates or increases the frequency, rate or extent of androgen secretion.

Genes annotated directly (1):
- NKX3-1 (NK3 homeobox 1): involved in, IDA PMID:19886863

Identifier: GO:2000836
Parent terms: is a positive regulation of steroid hormone secretion; is a regulation of androgen secretion
Regulates: positively regulates androgen secretion
